Organism: Homo sapiens
Source: miEAA, miRTarBase mature

microRNAs (2):
- hsa-miR-181a-5p
- hsa-miR-206

microRNA set: OTX2
